# decreased type II pneumocyte number

Organism: Mus musculus
Source: Mouse Genome Informatics, Mammalian Phenotype annotations of single-gene genotypes

reduced number of the granular and roughly cuboidal cells typically found at the alveolar-septal junction that modulate the fluid surrounding the alveolar epithelium by secreting and recycling surfactants, and also contribute to tissue repair and can differentiate after injury into a type I pneumocyte; type II cells cover a much smaller surface area than type I cells (less than 5 percent), but are much more numerous and contain lamellar bodies on the apical surface where surfactant is stored

Genes whose perturbation gives this phenotype (4):
- Emb (embigin): Emb<tm1Heij>/Emb<tm1Heij> PMID:38318368
- Epas1 (endothelial PAS domain protein 1): Epas1<tm1Pec>/Epas1<tm1Pec> PMID:12053176
- Ptges3 (prostaglandin E synthase 3): Ptges3<Gt(RST271)Byg>/Ptges3<Gt(RST271)Byg> PMID:17000766; Ptges3<Gt(W069F07)Wrst>/Ptges3<Gt(W069F07)Wrst> PMID:17000766
- Tgfb3 (transforming growth factor, beta 3): Tgfb3<tm1Jhg>/Tgfb3<tm1Jhg> PMID:10600892

Further genes annotated to more specific terms (3):
- Nkx2-1 (NK2 homeobox 1)
- Lyz2 (lysozyme 2)
- Tcf21 (transcription factor 21)

Identifier: MP:0010811
Synonyms: decreased AT2 number; decreased ATII number; decreased Cuboidal type II cell number; decreased granular pneumocyte number; decreased Great alveolar cell number; decreased Lung type 2 cell number
Parent terms: is a abnormal type II pneumocyte morphology
Child terms with annotated genes: absent type II pneumocytes (3)
